CAMK2B
Homo sapiens, Harmonizome dataset Pathway Commons Protein-Protein Interactions

calcium/calmodulin-dependent protein kinase II beta. The product of this gene belongs to the serine/threonine protein kinase family and to the Ca(2+)/calmodulin-dependent protein kinase subfamily. Calcium signaling is crucial for several aspects of plasticity at glutamatergic synapses. In mammalian cells, the enzyme is composed of four different chains: alpha, beta, gamma, and delta. The product of this gene is a beta chain. It is possible that distinct isoforms of this chain have different cellular localizations and interact differently with calmodulin. Alternative splicing results in multiple transcript variants. [provided by RefSeq, May 2014] (NCBI Entrez Gene Database, 816)

Link: http://www.ncbi.nlm.nih.gov/gene/816
Set type: interacting protein
Association: protein-protein associations from low-throughput or high-throughput protein-protein interaction data
Measurement: association by data aggregation

Genes (415):
AAK1 ABL1 ABL2 ACOX3 ACTB ACTN2 ACTN4 ACVR1 ACVR1B ACVR2B ADAM28 ADCK1 ADK AFF4 AKAP5 AKAP9 ALDOA ALPK3 ANAPC5 ANAPC7 ANP32A ANXA2 AP2A1 AP2B1 AP2M1
ARAF ATAD3B ATF2 ATM ATP2B1 ATP2B2 ATP2B3 ATP2B4 ATP5F1A ATP5F1B ATP5F1C ATR ATXN1 AURKA AURKB AZI2 BLK BMP2K BMPR1A BRAF BRD3 BTK C2CD5 CACNA1A CACNA1B
CACNA1C CACNA1D CACNA1E CACNA2D2 CACNA2D3 CACNB1 CACNB2 CACNB3 CACNB4 CACNG2 CACNG3 CACNG4 CACNG8 CAD CALM1 CAMK2A CAMK2D CAMK2G CAMK2N2 CAMKK2 CATSPER1 CATSPER2 CATSPER3 CATSPER4 CATSPERB
CATSPERD CATSPERG CCNH CDK1 CDK12 CDK2 CDK3 CDK5 CDK7 CDK9 CHEK1 CLIC2 CLK1 CNGA1 CNGB1 COL4A3 COQ8A CREB1 CSK CSNK1A1 CSNK1A1L CSNK1D CSNK1E CSNK1G1 CSNK1G2
CSNK1G3 CSNK2A1 CSNK2A2 CSNK2B DCK DCLK3 DCTPP1 DDR1 DLG1 DLG4 DOK1 DOK2 DYRK1A EGFR EIF2AK1 EIF2AK4 EIF3J EPB41L1 EPHA2 EPHA5 EPHA7 EPHB1 EPHB2 EPHB3 EPHB4
ETS1 FER FES FGFR1 FGR FKBP1B FRYL FYN G3BP1 GAK GAPDH GAPVD1 GFPT1 GRAMD1A GRIA1 GRIA2 GRIA3 GRIA4 GRIN1 GRIN2A GRIN2B GRIN2C GRIN2D GSK3A GSK3B
HCK HIPK1 HRAS HRNR HSF1 HSP90AA1 HSP90AB1 HTR3A HTR3B HTR3C HTR3D IFNG IFNGR1 IFNGR2 IGF1R IKBKE INPPL1 INSR ITPKA ITPR1 ITPR2 ITPR3 JAK1 JAK2 KIT
LIMK1 LIMK2 LSM14A LYN MAP2K1 MAP2K2 MAP2K3 MAP2K6 MAP3K11 MAP3K2 MAP3K3 MAP3K4 MAP4K2 MAP4K5 MAPK1 MAPK14 MAPK15 MAPK3 MAPK6 MAPK9 MARK2 MARK3 MARK4 MCOLN1 MCOLN2
MCOLN3 MDM2 MELK MLLT1 MNAT1 MTOR MVP MYO6 NCK2 NCOA1 NCOA2 NEFL NEK11 NEK9 NLK NQO2 NR1H4 NTRK1 ORAI1 P2RX1 PAK4 PDE4A PDHA1 PDK3 PDPK1
PDZD11 PHKG2 PIK3C2A PIP4K2C PKM PKMYT1 PKN1 PKN3 PLCB3 PLK1 PLK4 PRKAA1 PRKAA2 PRKAB1 PRKAB2 PRKCA PRKCB PRKCD PRKCG PRKCQ PRKD2 PRKDC PTK2 PTK2B PTK6
PTPN18 RIPK2 ROCK2 RPS6KA1 RPS6KA2 RPS6KA3 RPS6KA4 RPS6KA6 RRAD RRAS RXRA RXRG RYR1 RYR2 RYR3 SACK1A SEC16A SGK1 SHC1 SIK2 SIK3 SLC10A1 SLC10A2 SLC10A6 SLC12A1
SLC12A2 SLC12A3 SLC13A1 SLC13A2 SLC13A3 SLC13A4 SLC13A5 SLC17A1 SLC1A1 SLC1A2 SLC1A3 SLC1A6 SLC1A7 SLC20A1 SLC20A2 SLC22A15 SLC22A16 SLC22A4 SLC22A5 SLC23A1 SLC23A2 SLC24A1 SLC24A2 SLC24A3 SLC24A4
SLC24A5 SLC28A1 SLC28A2 SLC28A3 SLC34A1 SLC34A2 SLC34A3 SLC38A1 SLC38A2 SLC38A3 SLC38A5 SLC3A2 SLC4A10 SLC4A8 SLC5A1 SLC5A11 SLC5A2 SLC5A3 SLC5A4 SLC5A5 SLC5A6 SLC5A7 SLC5A8 SLC5A9 SLC60A2
SLC6A1 SLC6A11 SLC6A12 SLC6A13 SLC6A14 SLC6A15 SLC6A19 SLC6A2 SLC6A20 SLC6A3 SLC6A5 SLC6A6 SLC6A7 SLC6A8 SLC6A9 SLC7A6 SLC7A7 SLC8A1 SLC8A2 SLC8A3 SLC9A1 SLC9A2 SLC9A3 SLC9A4 SLC9A5
SLC9B1 SLC9C2 SLK SMAD2 SMYD3 SPEG SRC SRI SRRM2 SSB STAT1 STIM1 STK16 STK4 STMN1 SYK TANK TAOK1 TAOK3 TBK1 TBKBP1 TEC TESK2 TGFBR1 THRB
TMEM94 TMX1 TNFRSF14 TNIK TNK1 TNK2 TPCN1 TPCN2 TRDN TRIM28 TRPA1 TRPC1 TRPC3 TRPC4 TRPC4AP TRPC5 TRPC6 TRPC7 TRPM1 TRPM2 TRPM3 TRPM6 TRPM7 TRPM8 TRPV1
TRPV2 TRPV3 TRPV4 TRPV5 TRPV6 TRRAP TTN TUBA1B TWF1 TYK2 UBC ULK3 WEE1 YES1 YWHAB
